Synthesis of bile acids and bile salts via 27-hydroxycholesterol
Homo sapiens, Harmonizome dataset Reactome Pathways

Link: http://www.reactome.org/PathwayBrowser/#/R-HSA-193807
Set type: pathway
Association: protein-pathway associations from curated pathways
Measurement: association by literature curation

Genes (15):
AKR1C1, AKR1C2, AKR1C3, AKR1C4, AKR1D1, CYP27A1, CYP7A1, CYP7B1, CYP8B1, HSD3B7, NCOA1, NCOA2, NR1H4, PTGIS, RXRA
